Organism: Homo sapiens
Source: Harmonizome dataset DepMap CRISPR Gene Dependency
Set type: cell line
Association: gene-cell line associations by sensitivity of cell line to gene knockdown
Measurement: relative cell proliferation

Genes (221):
TRIM31, ZNF25, OR1Q1, ERI1, GJA10, ZNF789, MAJIN, TNFAIP3, PLAAT3, GJD4, OR4C11, RLIM, SMYD1, PLS1, HSD17B7, ELN, CACNG6, PSORS1C2, SLC38A4, ANKRA2, IQGAP1, NIBAN2, OR13C5, POF1B, CD1E,
ARL14EP, BPIFA2, ITGA11, CRIPT, RPA4, ARHGAP29, ZNF226, GSAP, ZNF33A, PCDH11X, ZNF490, C6orf15, ACSM2A, PRR27, OR4K15, RASGRP2, SLC22A10, CTAGE1, DNAL4, CABLES1, TNFSF12, AGFG2, HSPA12A, SNAI2, CEMIP2,
SPIN4, TMEM220, TLCD4, CFL2, TRIM15, CCDC7, PRR3, RAB3IP, SMARCC1, RRH, TDRD10, NPAS4, CYLC1, TLR9, CCNDBP1, ATG2A, OR2V1, TP63, SNX15, STYXL1, TIGD3, CD1C, CLDN2, CSPG5, PSG6,
MAP4K2, NALF2, TM7SF2, ZNF652, ANGEL1, TRIM26, PNPLA8, SMPD3, STX1A, CCDC88B, OR13C4, CACNA2D2, IMPG1, GALNT5, OR7D2, CCDC198, OR52A5, CHI3L2, ACOT12, SHC1, SPACDR, ARL9, TBC1D21, TRPM1, SLC22A25,
ITGB1, USP46, FAAP24, MARCHF2, CACNG1, CCNY, RPS6KA6, CKAP2L, PTGDR, CALCOCO1, LTBP3, RIIAD1, LCE4A, GRIK1, ABHD8, IHO1, TRMT10A, LAT2, MTX2, BTC, SLC22A9, VGLL2, TDRKH, ZSCAN32, GJA4,
PTPRO, HAO2, OR4D1, ARHGEF9, KMT5B, NKX2-5, SLC22A12, SLC22A15, SGCZ, TCEAL9, CCDC180, ERBB3, CHCHD3, OR5D16, CTSW, KLF10, ALDH1A1, SLC35G5, ZDHHC24, EPC1, RCOR2, HTRA2, SGCB, ZNF219, GHITM,
GNL1, SLC41A2, IGSF3, ZNF443, TMEM270, PODN, LHFPL4, HAX1, CPNE2, TIMM17A, CYP3A7, OR10J5, YME1L1, SCGB2A1, GPC2, CRHR1, H1-0, UBE2U, TNFSF13, SLC4A1, MS4A8, NRP1, FBP2, PLA2G15, IAH1,
MIDN, LRRC8C, HSPA13, CEP44, OR1I1, ARHGAP5, ITGA1, TRAPPC6B, C11orf24, MS4A14, KRABD1, MMADHC, OR6C68, CHRNA6, OR4A5, ZDHHC20, HCK, SFTA2, PMS2, SAMD9, SLC16A4, SYT11, PARL, GAS2L2, CRIP3,
FLRT1, CDC42SE1, ZBTB39, OR4F15, ZNF285, SNX32, CYP3A43, TMEM97, VSTM2A, PEX39, DDX43, PFDN4, ZMYND12, NHLH1, AGAP9, GRK2, MLLT11, OOEP, TIPARP, TMPRSS11A, EXTL2

Set: A253
cell line derived from Head and Neck Carcinoma Tumour (Cell Model Passports, SIDM00796)
Link: https://depmap.org/portal/cell_line/ACH-000740
